Organism: Mus musculus
Source: miEAA, GO Annotations indirect mature

microRNAs (1):
mmu-miR-124-3p

microRNA set: proximal/distal pattern formation involved in nephron development (GO:0072047)
